Organism: Drosophila melanogaster
Source: FlyBase phenotype annotations (phenotypic class, or the anatomical structure affected)

Genes whose perturbation gives this phenotype (3):
- gig (gigas): gig<109> (somatic clone) PMID:11487649
- lz (lozenge): lz<3> PMID:11874920; lz<48f> PMID:3129325; lz<3> PMID:3129325
- mam (mastermind): mam<k1514> PMID:17220884

Phenotype: antennal lobe glomerulus V
Ventrally located antennal lobe glomerulus innervated only by ipsilateral ORNs.
Identifier: FBbt:00003951
Synonyms: antennal glomerulus V; V glomerulus
Parent terms: is a adult antennal lobe glomerulus
